# fructose 2,6-bisphosphate metabolic process

Organism: Aspergillus nidulans FGSC A4
Source: Gene Ontology annotations
Aspect: biological process
Evidence codes: IBA biological aspect of ancestor; IEA electronic annotation

The chemical reactions and pathways involving fructose 2,6-bisphosphate. The D enantiomer is an important regulator of the glycolytic and gluconeogenic pathways. It inhibits fructose 1,6-bisphosphatase and activates phosphofructokinase.

Genes annotated directly (3):
- ANIA_10824 (bifunctional fructose-2,6-bisphosphate 2-phosphatase/6-phosphofructo-2-kinase): involved in, IBA; IEA
- ANIA_10844 (bifunctional nucleoside/nucleotide kinase/histidine phosphatase family protein): involved in, IBA; IEA
- ANIA_05144 (protein pfkZ): involved in, IBA; IEA

Identifier: GO:0006003
Synonyms: fructose 2,6-bisphosphate metabolism
Parent terms: is a organophosphate metabolic process; is a carbohydrate derivative metabolic process
